adult feeding behavior
Canis lupus familiaris, Gene Ontology annotations

Feeding behavior in a fully developed and mature organism.

Identifier: GO:0008343
Synonyms: adult feeding behaviour
Parent terms: is a feeding behavior; is a adult behavior
Aspect: biological process
Evidence codes: IBA biological aspect of ancestor; IEA electronic annotation; ISS sequence or structural similarity

Genes annotated directly (3):
- AGRP (agouti related neuropeptide): involved in, IBA; IEA
- CARTPT (CART prepropeptide): involved in, IEA
- LEP (leptin): involved in, IEA; ISS
